GO term: LUBAC complex
Species: Bos taurus
Database: Gene Ontology annotations
Description: A ubiquitin ligase complex that catalyzes linear head-to-tail polyubiquitin conjugation on its targets. In human the complex consists of RBCK1, RNF31 and SHARPIN, and has an MW of approximately 600 kDa, suggesting a heteromultimeric assembly of its subunits. LUBAC stands for Linear Ubiquitin Chain Assembly Complex.
Identifier: GO:0071797
Parent terms: is a ubiquitin ligase complex
Aspect: cellular component
Evidence codes: IBA biological aspect of ancestor; IEA electronic annotation; ISS sequence or structural similarity

Genes annotated directly (4):
- RNF31 (ring finger protein 31): part of, IEA
- RBCK1 (RANBP2-type and C3HC4-type zinc finger containing 1): part of, IEA
- SHARPIN (SHANK associated RH domain interactor): part of, ISS; IBA
- OTULIN (OTU deubiquitinase with linear linkage specificity): colocalizes with, IEA
